GO term: regulation of modification of synapse structure, modulating synaptic transmission
Species: Bos taurus
Database: Gene Ontology annotations
Description: Any process that regulates the modification of synaptic structure and as a result regulates synaptic transmission.
Identifier: GO:0098987
Parent terms: is a modulation of chemical synaptic transmission; is a regulation of modification of synaptic structure
Aspect: biological process
Evidence codes: IEA electronic annotation

Genes annotated directly (2):
- KIF5B (kinesin family member 5B): involved in, IEA
- ZDHHC17 (zinc finger DHHC-type palmitoyltransferase 17): involved in, IEA
